CAS1-central nervous system
Homo sapiens, Enrichr library Achilles fitness

Set type: genes whose shRNA knockdown changes the fitness of a cancer cell line more than in other lines
Resource: http://www.broadinstitute.org/achilles

Fitness increased (224):
ABCC11, ACADL, ACSL3, ACSS1, ADGRD2, ADGRE2, ADGRE3, ADPRM, AGAP2, AGPS, AHCYL1, AIPL1, ALDH1B1, ANKRD17, ANXA8, AP1S2, APBB3, ARCN1, ART5, ATP5MF-PTCD1, BCS1L, BHLHE22, BORCS8-MEF2B, CACNA1F, CACNA2D2,
CACNA2D4, CAPZB, CCL25, CCT5, CDA, CDC40, CES1, CFD, COPE, CPSF3, CSE1L, CST11, CTDSP1, CWC22, CYP2A13, DDB1, DDX18, DDX21, DDX3X, DEGS2, DEPP1, DHPS, DIO2, DNAJC10, DNASE1L2,
DYNC1H1, EFTUD2, EIF3E, EIF3F, EIF4A3, ERBIN, ERCC6, EXOSC2, FBXW11, FCRL5, FGFR1, GGT3P, GNA14, GPR143, GPR31, GREB1, GRHL2, GTF2A1L, GTF2IRD2, GTF2IRD2B, GTF2IRD2P1, GTF3C4, HES4, HGS, HNF4G,
HNRNPA1, HNRNPA1L2, HNRNPA1P10, HNRNPK, HNRNPU, HOMEZ, HSDL2, HTR2B, IL1RAP, IL26, IMPACT, IMPG2, INSM2, IRF2BPL, ITGA4, KCNN1, KCTD3, KLK12, KPNA3, KRR1, KRTAP23-1, L3MBTL2, LGR6, LIMD1, LIPE,
LSM3, LYVE1, MAP3K14, MAP3K8, MAP7D1, MECP2, MED14, MEF2B, MRPL38, MXI1, NAPG, NAT10, NCBP2, NEDD8, NEK2, NHLH2, NIFK, NPTX2, NUB1, NUDT1, NUP205, NUP93, OR13A1, OTUD7A, OXSM,
PARP10, PCDH15, PCDHA2, PCDHA4, PCDHGA5, PLPPR2, PMM1, PMPCB, POLG2, POLR1C, POLR1F, POLR2E, POLR2F, POLR2G, POLR2K, PPP4C, PRPF8, PSEN2, PSMA2, PSMA4, PSMB3, PSMB6, PSMC3, PSMC4, PSMD3,
PTGER1, PTGFR, PUF60, QARS, RAB31, RABEP1, RANBP2, RERG, RHD, RHOJ, RNASE8, RNF39, RPA3, RPL5, RPP40, RPS12, RPS25, RPS4X, RPS6KB1, RPS8, RPSA, RPSA2, RYBP, SCN1B, SELE,
SEMA3D, SF3A2, SFPQ, SHC4, SIX6, SLC10A4, SLC26A6, SLC2A11, SLC2A5, SLC30A9, SLC34A2, SLC4A8, SMC1A, SNRPD1, SPINK2, SPTAN1, SRSF1, SRSF3, STX19, SUPT5H, SYT13, TCN2, TEC, THAP12, TIMM8A,
TOMM40, TRIR, TRRAP, TUBB, TUBB4A, TUBG1, UBE2D1, UBE2D3, UBR5, UHMK1, USP9X, VARS1, VCP, VPS13D, VSX2, WFDC12, WNK1, WNT9B, YEATS4, ZC3H18, ZNF345, ZNF440, ZNF513, ZSCAN26

Fitness decreased (178):
ENPP3, APOC3, PAQR3, DNASE2B, TNP1, PSME1, JOSD1, TUSC3, SLC39A1, GNPAT, MAP4K2, GPR160, NCAPD2, FOXK1, NFATC2, CRYBB2, ADAR, IL7R, HESX1, TMEM126B, CPAP, NPY4R, ADH1B, PRKCE, CLN8,
RRAGC, WDSUB1, AXIN2, SYCP2L, EFEMP2, PGM3, RNF168, GLT8D1, ZNF211, C1QTNF5, COX10, CYBA, MTA3, TGM5, ITGA6, NUDT9, MDM4, TNK2, FBH1, IL7, ADRB2, RP1, OR1G1, MAN1A2, KCNA6,
SFXN2, PPP1R12A, PRPF38B, DSCAM, SYNCRIP, SET, COMT, KCNH8, SLITRK4, ADPRH, DRG2, HIVEP1, NID1, PRKD1, TRHR, ANK3, CUL5, ZNF236, AGPAT3, TRPC3, MICU3, AMPD3, AHCTF1, SNTB2, ADGRE1,
PPP3CA, GATAD2A, ATP10A, ZNF334, NTF3, FRK, SLC16A12, NRDC, PSIP1, PGF, MFRP, FAHD1, ACTRT3, CAPN7, ZNF124, MYEF2, RAC3, PRRG4, CLEC4F, MNAT1, NSRP1, THADA, PIK3R1, MYO1A, CETN3,
HEMK1, KIR3DX1, GJA1, SULT4A1, CYP24A1, GIT2, PRB4, STX17, SLC25A40, CYP2R1, ROCK1, CPN1, TRIM60, TRIM27, GLP1R, USP10, SEC24C, RPL22, ING2, POLDIP3, GLRX2, CACNA1I, EDAR, PLCB4, PARP14,
CRELD2, TYROBP, ENAM, CYB561, SLAMF1, GPR141, PLSCR3, DDX60, GAD2, PARP6, HYAL1, FURIN, FERMT1, ABCA5, PAN3, ZBTB18, OSGEP, PRMT6, DDX4, TMOD4, RAB5B, SMPDL3A, MYL12A, FGD1, C11orf24,
P3H2, HCN1, SPOCK1, CHML, DRC8, ULBP3, ZNF91, TRPM1, TMEM256-PLSCR3, PRDM4, ZNF560, RASGEF1C, ZSCAN31, ARL9, TAS2R42, C5, FBXL2, ZFP64, HAUS1, ZNF514, TSC1, PPM1A, FOXI1, CRACR2A, CD1C,
KLK15, DCLRE1C, CELF2
